# negative regulation of smooth muscle cell-matrix adhesion

Organism: Canis lupus familiaris
Source: Gene Ontology annotations
Aspect: biological process
Evidence codes: IEA electronic annotation

Any process that stops, prevents, or reduces the frequency, rate or extent of smooth muscle cell-matrix adhesion.

Genes annotated directly (1):
- SERPINE1 (serpin family E member 1): involved in, IEA

Identifier: GO:2000098
Parent terms: is a negative regulation of cell-matrix adhesion; is a regulation of smooth muscle cell-matrix adhesion
Regulates: negatively regulates smooth muscle cell-matrix adhesion
